Phenotype: Hyperemesis gravidarum
Organism: Homo sapiens
Source: Human Phenotype Ontology gene annotations
Excessive vomiting in early pregnancy, leading to the loss of 5% or more of body weight.
Identifier: HP:0012188
Parent terms: is a Pregnancy history

Genes with this phenotype in their diseases (2):
- GDF15 (growth differentiation factor 15): Hyperemesis Gravidarum (OMIM:620730)
- TSHR (thyroid stimulating hormone receptor): Familial gestational hyperthyroidism (ORPHA:99819, obligate); familial gestational hyperthyroidism (OMIM:603373, 1/1)
